Organism: Homo sapiens
Source: Enrichr library BioPlex 2017
Set type: proteins that physically interact with the named protein or belong to its complex
Resource: http://bioplex.hms.harvard.edu/

Genes (15):
- HIC2 (HIC ZBTB transcriptional repressor 2)
- B3GALNT2 (beta-1,3-N-acetylgalactosaminyltransferase 2)
- CDC16 (cell division cycle 16)
- NEUROG3 (neurogenin 3)
- ZNF524 (zinc finger protein 524)
- ZNF496 (zinc finger protein 496)
- DCAF12 (DDB1 and CUL4 associated factor 12)
- CEBPZ (CCAAT enhancer binding protein zeta)
- ZMYM4 (zinc finger MYM-type containing 4)
- FBL (fibrillarin rRNA 2'-O-methyltransferase)
- BAG1 (BAG cochaperone 1)
- CLEC3A (C-type lectin domain family 3 member A)
- PRR20E (proline rich 20E)
- SS18L2 (SS18 like 2)
- ZNF579 (zinc finger protein 579)

Set: YY1AP1
